Compound: PD170544
Species: Homo sapiens
Database: Probes & Drugs

Targets (10):
- F10 (coagulation factor X): cellular pActivity 6.4
- F2 (coagulation factor II, thrombin): cellular pActivity 5.9
- KLK14 (kallikrein related peptidase 14): cellular pActivity 7.5
- KLK5 (kallikrein related peptidase 5): covalent; biochemical pActivity 8.3; cellular pActivity 8.3
- KLK7 (kallikrein related peptidase 7): cellular pActivity 4.1
- KLK8 (kallikrein related peptidase 8): cellular pActivity 8.2
- KLKB1 (kallikrein B1): cellular pActivity 7.7
- NGFG: cellular pActivity 6.6
- PLAU (plasminogen activator, urokinase): cellular pActivity 5.1
- ST14 (ST14 transmembrane serine protease matriptase): biochemical pActivity 5.9
